Organism: Homo sapiens
Source: Harmonizome dataset Pathway Commons Protein-Protein Interactions
Set type: interacting protein
Association: protein-protein associations from low-throughput or high-throughput protein-protein interaction data
Measurement: association by data aggregation

Genes (10):
- PRKCG (protein kinase C gamma)
- DGAT1 (diacylglycerol O-acyltransferase 1)
- GABRB3 (gamma-aminobutyric acid type A receptor subunit beta3)
- GABRA1 (gamma-aminobutyric acid type A receptor subunit alpha1)
- GABRA2 (gamma-aminobutyric acid type A receptor subunit alpha2)
- GABRA6 (gamma-aminobutyric acid type A receptor subunit alpha6)
- GABRB2 (gamma-aminobutyric acid type A receptor subunit beta2)
- APP (amyloid beta precursor protein)
- GABRA3 (gamma-aminobutyric acid type A receptor subunit alpha3)
- GABRG3 (gamma-aminobutyric acid type A receptor subunit gamma3)

Set: GABRA4
gamma-aminobutyric acid (GABA) A receptor, alpha 4. Gamma-aminobutyric acid (GABA) is the major inhibitory neurotransmitter in the mammalian brain where it acts at GABA-A receptors, which are ligand-gated chloride channels. Chloride conductance of these channels can be modulated by agents such as benzodiazepines that bind to the GABA-A receptor. At least 16 distinct subunits of GABA-A receptors have been identified. This gene encodes subunit alpha-4, which is involved in the etiology of autism and eventually increases autism risk through interaction with another subunit, gamma-aminobutyric acid receptor beta-1 (GABRB1). Alternatively spliced transcript variants encoding different isoforms have been found in this gene.[provided by RefSeq, Feb 2011] (NCBI Entrez Gene Database, 2557)
Link: http://www.ncbi.nlm.nih.gov/gene/2557
